Gene set: Physostigmine
Species: Homo sapiens
Database: Harmonizome dataset CTD Gene-Chemical Interactions
Description: An indole alkaloid that has formula C15H21N3O2. (Chemical Entities of Biological Interest Ontology, CHEBI_27953)
Link: http://ctdbase.org/detail.go?type=chem&acc=D010830
Set type: chemical
Association: gene-chemical associations by manual literature curation
Measurement: association by literature curation

Genes (9):
- SLC18A3 (solute carrier family 18 member A3)
- CHAT (choline O-acetyltransferase)
- CHRNA4 (cholinergic receptor nicotinic alpha 4 subunit)
- CHRNB2 (cholinergic receptor nicotinic beta 2 subunit)
- ACHE (acetylcholinesterase (Yt blood group))
- CES2 (carboxylesterase 2)
- AADAC (arylacetamide deacetylase)
- HTR1A (5-hydroxytryptamine receptor 1A)
- APP (amyloid beta precursor protein)
